NONHSAG015421
Homo sapiens, miEAA, NPInter mature

microRNAs (4):
hsa-miR-212-5p, hsa-miR-1249-3p, hsa-miR-9-5p, hsa-miR-138-2-3p
